PMC3880796 F2
Homo sapiens, Enrichr library PFOCR Pathways 2023

Study: PMC3880796
Set type: genes read from a pathway figure of a published paper
Resource: https://pfocr.wikipathways.org/

Genes (9):
CASP10, CASP6, FADD, CASP9, DIABLO, BAX, XIAP, BID, APAF1
